# HP_SHORT_FIRST_METATARSAL

Organism: Homo sapiens
Source: MSigDB 2026.2.Hs, Human Phenotype Ontology

Short first metatarsal. Short first metatarsal bone. [https://orcid.org/0000-0002-0736-9199]

Members (6):
- EP300 (EP300 lysine acetyltransferase)
- FGFR1 (fibroblast growth factor receptor 1)
- FGFR2 (fibroblast growth factor receptor 2)
- HOXA13 (homeobox A13)
- TOP2B (DNA topoisomerase II beta)
- VPS35L (VPS35 endosomal protein sorting factor like)

Exact source: HP:0010105
